# L-DOPA receptor activity

Organism: Bos taurus
Source: Gene Ontology annotations
Aspect: molecular function
Evidence codes: IBA biological aspect of ancestor

Combining with L-DOPA to initiate a change in cell activity. L-DOPA is the modified amino acid (2S)-2-amino-3-(3,4-dihydroxyphenyl) propanoic acid, and is the precursor to dopamine, norepinephrine (noradrenaline) and epinephrine.

Genes annotated directly (1):
- GPR143 (G protein-coupled receptor 143): enables, IBA

Identifier: GO:0035643
Synonyms: L-beta-(3,4-Dihydroxyphenyl)alanine receptor activity
Parent terms: is a neuropeptide receptor activity
